GO term: mRNA alternative polyadenylation
Species: Canis lupus familiaris
Database: Gene Ontology annotations
Description: The process of generating multiple mRNA molecules with variable 3'-end length formation from a given pre-mRNA by differential use of cleavage and polyadenylation signals (pA signals).
Identifier: GO:0110104
Parent terms: is a mRNA 3'-end processing
Aspect: biological process
Evidence codes: IBA biological aspect of ancestor; IEA electronic annotation

Genes annotated directly (2):
- CPSF7 (cleavage and polyadenylation specific factor 7): involved in, IBA; IEA
- LOC119876134 (cleavage and polyadenylation specificity factor subunit 6): involved in, IBA
